Organism: Homo sapiens
Source: miEAA, NPInter mature

microRNAs (6):
hsa-miR-378a-5p, hsa-miR-133b, hsa-miR-615-3p, hsa-miR-431-5p, hsa-miR-31-5p, hsa-miR-129-5p

microRNA set: AKAP8L
